Transcription factor: Xbp1 (X-box binding protein 1)
Organism: Mus musculus
Source: UniBind robust binding sites (part 1 of 4)
Method: ChIP-seq peaks with a well-placed motif match, within 1000 bases of a transcription start site; from most of the collection's experiments

Genes with a site, most supported first (9279):
Atp6v1h, Atic, Dnpep, Armc9, Hjurp, Hdlbp, Septin2, Sept2, Uap1, Gm37748, Ufc1, Ranbp2, Sar1a, ENSMUSG00000112581, Ptbp1, E130317F20Rik, Eef2, Tbc1d15, Mettl1, Eef1akmt3, Cdk4, Pan2, Xbp1, Urgcp, Ube2d-ps,
Sec61g, Aldh3a2, Ndel1, Eif5a, Gabarap, AA465934, Cltc, Dhx40, Atp5mc1, Cdk5rap3, D030028A08Rik, Mien1, Gm12352, Stat3, Wbp2, Usp36, ENSMUSG00000085636, P4hb, Laptm4a, Scfd1, Klhl28, Togaram1, Mgat2, Rpl36al, Atxn3,
Gskip, Esyt2, Gm48079, Rps17-ps1, ENSMUSG00000114247, Gm33195, Zfp367, Gm47513, Mccc2, Nr1d2, Sec24c, Arf4, ENSMUSG00000090861, Tm9sf1, Gm49747, Rcbtb1, Eny2, Nudcd1, Derl1, Ddx17, Arfgap3, Espl1, Gm49479, Nagpa, Txndc11,
Bfar, Pphln1-ps1, Tmem39a, Zbtb21, Cuta, Slc39a7, Rxrb, Gm20427, Brd2, H2-DMa, Mydgf, Gm4221, Stx5a, Tex54, Ubxn1, Osbp, Tm9sf3, Entpd7, Eif3a, Fam107b, Ankrd16, Fbh1, Hnrnpa3, Gm24574, Commd9,
Them7, Serf2, Tasp1, Sec23b, Dhx35, Oser1, ENSMUSG00000099632, Pex2, Serp1, Eif2a, ENSMUSG00000106553, Slc33a1, Ssr3, ENSMUSG00000048916, Wars2, Lrif1, Ampd2, Camk2d, Ostc, Ufl1, Nans, Focad, Nrdc, Atp6v0b, Thrap3,
Zmym6, Hmgn2, Dhdds, Stmn1, ENSMUSG00000092812, Usp48, Mthfr, Clcn6, Insig1, Tyms, Selenoi, Rnf4, Uso1, Idua, Mlec, Spring1, Rnft2, Rbm19, Gm38102, Ogfod2, ENSMUSG00000085433, Tmed2, Tmem248, Gm6598, Ap5z1,
Snd1, Repin1, Gm44965, C87436, Washc2, 9530062K07Rik, Cxcl12, Itfg2, Rps9, Ccdc9, Trappc6a, Bloc1s3, Apoc2, Yif1b, Gtf2h1, Hps5, Spty2d1, Gm32031, Isg20, Lamtor1, Tomt, Wee1, ENSMUSG00000053358, Ubfd1, Ears2,
Bag3, Ctsd, Gm45817, Tom1, Gm45822, Ddx39a, Gm6658, Mt1, Herpud1, Gm15890, Ppan, Ilf3, Srpra, Foxred1, Stt3a, Gm26787, Fdxacb1, Cfap68, Gm47430, Uba5, Acad11, Manf, ENSMUSG00000090207, Nktr, Lztfl1,
Ppp2r3d, Morf4l2, Pcmtd1, ENSMUSG00000097797, Rrs1, Tram1, Lactb2, Xkr9, Rpl7, Lmbrd1, Ptp4a1, Tmem131, Tsga10, Gm26805, Eif5b, Txndc9, Rpl31, Tpp2, Poglut2, Bivm, Nabp1, Gm17767, Gm29453, Gm31812, Gls,
Ccdc150, Coq10b, ENSMUSG00000103030, Hspd1, Hspe1, Aox3, Gm20257, Cflar, Nbeal1, Cyp20a1, Ccnyl1, 2810408I11Rik, Tmem169, Pecr, Cnot9, Usp37, Zfp142, Bcs1l, Cyp27a1, Cnppd1, Retreg2, Abcb6, Chpf, Tmem198, Stk11ip,
Farsb, Wdfy1, ENSMUSG00000104497, Cul3, Mff, ENSMUSG00000097564, Nucleolin, ENSMUSG00000073627, Ube2f, Asb1, Hdac4, Ndufa10, Kdsr, Vps4b, Gm29454, Ralb, Gm27184, Tmem185b, Slc35f5, Ubxn4, Dars1, Pfkfb2, Gm29427, Nucks1, Nuak2,
Zbed6, Zc3h11a, Btg2, Tmem183a, Klhl12, Gm37935, Nr5a2, Uchl5, Ro60, Gm29170, Ivns1abp, ENSMUSG00000100954, Arpc5, Rgl1, Ier5, Stx6, Tor1aip1, Tor1aip2, Sec16b, Rabgap1l, Gm22357, Gm22489, Gm50452, Snord80, Snord78,
Gm23212, ENSMUSG00000105780, Prdx6, Suco, Vamp4, Prrc2c, Scyl3, Tiprl, Creg1, Tada1, Aldh9a1, ENSMUSG00000095752, Pbx1, Hsd17b7, 3110045C21Rik, Atf6, ENSMUSG00000053925, Ppox, Alyref2, ENSMUSG00000091993, ENSMUSG00000094668, Ncstn, Copa, Dusp23, Cox20,
ENSMUSG00000086350, Psen2, Parp1, Sde2, Pycr2, Srp9, ENSMUSG00000102234, Mia3, Rab3gap2, Eprs1, ENSMUSG00000097261, D730003I15Rik, Ints7, Dtl, Utp25, A130010J15Rik, Akap12, Rmnd1, Dcph1, Fbxo5, Cnksr3, Lats1, Sash1, Utrn, Ltv1,
Heca, Abracl, Tnfaip3, Hbs1l, Hint3, ENSMUSG00000046463, Marcks, Mfsd4b3-ps, Zbtb24, Cd164, Snx3, Ostm1, Sec63, Atg5, Ascc3, Hsf2, 4930467K11Rik, Micu1, Ppa1, Supv3l1, 4930507D05Rik, Ccar1, Hnrnph3, Pbld2, Pbld1,
Mypn, Ctnna3, Gm31763, Egr2, Cabcoco1, Zwint, Ddt, Derl3, Sumo3, Gm49325, Ube2g2, Rrp1, Pdxk, Hacl2, Bsg, Gm25794, Midn, Fam174c, Csnk1g2, Ap3d1, Timm13, Gadd45b, Sgta, Map2k2, Pias4,
Dapk3, ENSMUSG00000053603, Zfr2, Apba3, Mrpl54, Pip5k1c, Dohh, Tle6, ENSMUSG00000112110, Zfp938, Uqcc6, Tdg, Hcfc2, Aldh1l2, Washc4, Tcp11l2, Cry1, Fbxo7, ENSMUSG00000097692, 1810014B01Rik, Arl1, Gm4925, Ikbip, Apaf1, Slc25a3,
Nr2c1, Socs2, 5730420D15Rik, Pawr, Osbpl8, Rab21, ENSMUSG00000112301, Tmem19, Irak3, Lemd3, Gns, Xpot, Kics2, Mon2, Os9, Pip4k2c, Nab2, ENSMUSG00000040195, Rdh9, Ptges3, Spryd4, Myl6, Bloc1s1, Rnf185, 8430429K09Rik,
Morc2a, Tug1, Tcn2, Tbc1d10a, Pold2, Gck, Gm11967, Nudcd3, A730071L15Rik, Ddx56, Ogdh, Snora9, Snhg15, Tbrg4, Rab1a, Slc1a4, Wdpcp, Mdh1, ENSMUSG00000085665, ENSMUSG00000085772, Snrnp25, Npm1, Mat2b, Nudcd2, Ttc1,
Rnf145, Med7, Rack1, Gm25296, Ifi47, ENSMUSG00000082116, Zfp62, Sqstm1, Phykpl, Nhp2, Sec24a, Ube2b, Gm12204, Skp1, 9530068E07Rik, Uqcrq, Rad50, Mir7671, Anxa6, Slc36a1, Trim17, H2ac25, H2bc26, ENSMUSG00000106175, Iba57,
Guk1, Arf1, Flcn, ENSMUSG00000087249, Cops3, Pemt, Gm12265, Tom1l2, Drc3, Gid4, Atpaf2, Mief2, Mir5100, Top3a, Smcr8, Shmt1, Tmem11, Natd1, Sack1g, Akap10, Tvp23b, Vamp2, Per1, Eif4a1, Polr2a,
Nlgn2, Tmem256, Gps2, Ybx2, Dvl2, Asgr2, Rnasek, Pelp1, Arrb2, Mink1, Rabep1, Med31, 4930563E22Rik, Zzef1, Cyb5d2, Cluh, Mir6926, Rpa1, Smyd4, Wdr81, Nsrp1, Mir423, Nufip2, Nek8, Tlcd1,
Ift20, Tnfaip1, Tmem97, Suz12, Zfp207, Ap2b1, Synrg, Aatf, Mrm1, Usp32, Ppm1d, Med13, Rnft1, Trim37, Gm11491, Rad51c, Tex14, ENSMUSG00000095969, ENSMUSG00000099291, ENSMUSG00000104856, Msi2, C030037D09Rik, Trim25, Utp18, Mbtd1,
Nme2, Nme1, Nme1-nme2, B230206L02Rik, Acsf2, Lrrc59, Mrpl27, Eme1, Pdk2, Fam117a, Gm11521, Slc35b1, Gm29477, Nfe2l1, Pnpo, Kpnb1, Mrpl45, Psmb3, Cwc25, Snora21, Rpl23, Rpl19, Ormdl3, Nr1d1, Rara,
Eif1, Naglu, Mlx, Psme3, Nbr1, Brca1, Arl4d, Dusp3, Cfap97d1, G6pc3, Tmub2, Eftud2, Dnaaf19, Hexim1, Gosr2, C130046K22Rik, Tanc2, Ddx42, Ccdc47, Tcam1, Tex2, Nol11, Gna13, Gm11696, Wipi1,
Abca8b, Slc39a11, Rpl38, Gprc5c, Fdxr, Fads6, Galk1, Unk, Acox1, Ten1, Srp68, Jmjd6, Mettl23, Mfsd11, Srsf2, Tnrc6c, Tmc6, Cant1, Cbx8, Gaa, Nploc4, Slc25a10, ENSMUSG00000086929, ENSMUSG00000084983, Mafg,
Aspscr1, Wdr45b, Qtgal, Rab10os, Wdcp, Rdh14, Gm36495, Pdia6, Klf11, Id2, Eipr1, Dld, Dus4l, Cog5, Hbp1, Nampt, Atxn7l1, Ahr, Gm48236, Tspan13, Agmo, Gm18939, Dnajb9, Mir5627, Pnpla8,
Gm47096, Eapp, Mettl28, Srp54a, Sec23a, Mia2, Fbxo33, Prpf39, Arf6, ENSMUSG00000052673, L2hgdh, Dmac2l, Gm3086, Pygl, Timm9, 2700049A03Rik, Ppm1a, Trmt5, Slc38a6, Hif1a, Mthfd1, Gm47525, Fntb, Churc1, Max,
Atp6v1d, Eif2s1, Rdh11, Rad51b, Zfyve26, Susd6, Gm47941, Rnf113a2, Irf2bpl, Cipc, Gtf2a1, Sel1l, Ttc7b, Golga5, Ccnk, Setd3, Ppp2r5c, Dync1h1, Gm35558, Trmt61a, Gm15996, Tmem179, ENSMUSG00000103898, Clba1, Tedc1,
Net1, ENSMUSG00000110055, Pitrm1, Ero1b, Mplkip, Sugct, Vps41, Stard3nl, Gm42683, H2bc11, H2ac11, ENSMUSG00000105433, Zfp322a, H4c8, Gm11335, H3c6, Slc17a2, E2f3, Uqcrfs1, Gmds, ENSMUSG00000113965, 4930447K03Rik, Pxdc1, Gm15908, Rreb1,
Ssr1, Txndc5, ENSMUSG00000114638, ENSMUSG00000114866, Gm47352, Pak1ip1, A730081D07Rik, Tbc1d7, ENSMUSG00000097375, Ptpdc1, Ninj1, Bicd2, Cenpp, Nol8, Gadd45g, Nfil3, Cltb, Rnf44, Fgfr4, Rab24, Lman2, Tmed9, Ubqln1, Hnrnpk, Rmi1,
Isca1, ENSMUSG00000089875, ENSMUSG00000102282, Ercc6l2, Ctsl, Cdk20, ENSMUSG00000113696, Ptdss1, Mterf3, Zfp455, Gm17039, Gm28044, Zfp953, Zfp874a, Gm38307, Zfp874b, Zfp87, Gm26965, Zfp748, 9430065F17Rik, Tent4a, Mrpl36, Clptm1l, Slc12a7, Erap1,
Ell2, ENSMUSG00000114125, Rfesd, 9330111N05Rik, Gm4211, Lysmd3, Cetn3, ENSMUSG00000097793, Ccnh, Tmem167, Xrcc4, Tent2, Homer1, Arsb, Gm47210, Rad17, ENSMUSG00000052293, ENSMUSG00000078941, Slc30a5, Srek1, Adamts6, Cwc27, Srek1ip1, Depdc1b, ENSMUSG00000090358,
Plk2, Mtrex, Dhx29, Snx18, Pelo, Gm10734, Zbtb35, Rpp14, Rpl15, Nkiras1, Rtraf, Ap3m1, Adk, Vdac2, Comtd1, A430057M04Rik, Selenok, Dph3, Oxnad1, Mapk8, Ero1a, Gmfb, Parp2, Rpph1, Osgep,
Apex1, Pip4p1, Rnase4, Ang, Ndrg2, Zfp219, Gm49086, Supt16, ENSMUSG00000097533, Dad1, Abhd4, Mrpl52, Prmt5, Dcaf11, ENSMUSG00000053588, Tinf2, Gm49067, Mphosph8, Btf3-ps18, Xpo4, Dleu2, ENSMUSG00000102151, Rnaseh2b, Ints6, Wdfy2,
Mir8098, Slc39a14, Polr3d, Mir320, Cog3, Slc25a30, Tpt1, Gm4285, Akap11, Sugt1, Cln5, Gpr180, Dnajc3, Rap2a, Rimoc1, Gm2093, Nadk2, Rai14, 4930556M19Rik, Tars1, Sub1, Zfr, Myo10, Retreg1, Otulin,
Dap, Mtdh, Laptm4b, Rpl30, ENSMUSG00000115685, Rida, Pop1, ENSMUSG00000115127, Gm49282, Ncald, Gm8705, Klf10, Gm49077, Atp6v1c1, Slc25a32, Dcaf13, Ebag9, Sybu, Gm16006, 9130401M01Rik, Atad2, Fam91a1, Washc5, Nsmce2, ENSMUSG00000097493,
St3gal1, ENSMUSG00000093387, Top1mt, Tigd5, Pycr3, Plec, Dgat1, Adck5, Gpt, C030006K11Rik, Foxred2, Pla2g6, Josd1, Dnal4, Tab1, Mief1, Atf4, Xpnpep3, St13, Tef, Srebf2, Rrp7a, Nup50, Siral2, Chkb,
ENSMUSG00000079242, Gm44502, Pus7l, Irak4, Slc38a4, Ddx23, Fkbp11, Rhebl1, Larp4, ENSMUSG00000100084, Tfcp2, Dazap2, ENSMUSG00000097093, Eif4b, Slc61a1, Map3k12, Atp5mc2, Mir688, Hnrnpa1, Copz1, Zfp263, Coro7, Dnaja3, Cdip1, Anks3,
Dnaaf8, Rogdi, Glyr1, Ubn1, Alg1, Eef2kmt, Pmm2, Tmem186, Carhsp1, Snn, Zc3h7a, Parn, Rrn3, Mpv17l, Pdxdc1, Mzt2, Cebpd, Dnm1l, Klhl24, Ap2m1, Abcf3, Gm15760, Eif4g1, Polr2h, Vps8,
Eif4a2, Bcl6, Gm37419, Mir28a, Hes1, Gm49736, Ncbp2, Ncbp2as2, Dynlt2b, Rubcn, Lmln, Sec22a, Pdia5, Hspbap1, Fam162a, Mix23, Eaf2, Golgb1, Gm49599, Cox17, ENSMUSG00000095464, Pla1a, Poglut1, Ccdc191, Qtrt2,
Naa50, Atp6v1a, Atg3, Slc35a5, Abhd10, Pcnp, Tbc1d23, Ltn1, Usp16, Atp5po, ENSMUSG00000087190, Rcan1, Setd4, Chaf1b, Pigp, Ttc3, Vps26c, Dyrk1a, Ets2, Hmgn1, Tfb1m, 1700102H20Rik, Serac1, Gtf2h5, T2,
Qki, Igf2r, ENSMUSG00000089525, Riok2, Gm53028, Ppp2r1a, Gm49761, Srrm2, Amdhd2, Tedc2, E4f1, Spsb3, Nubp2, Mapk8ip3, Ift140, Cramp1, Telo2, Clcn7, Lmf1, Stub1, Wdr90, Capn15, 1700022N22Rik, Rab11fip3, Atp6v0e,
Crebrf, Gm17382, Gm49773, Ilrun, Fkbp5, Srsf3, Gm16196, Mtch1, Pim1, Ccdc167, ENSMUSG00000117434, Btbd9, Gm50240, Slc37a1, Cbs, ENSMUSG00000097305, Zfp871, ENSMUSG00000091968, Hnrnpm, Ndufa7, Rps28, ENSMUSG00000092512, AA388235, Psmb8, Atf6b,
C4b, Nelfe, Skic2, Ehmt2, Neu1, Abhd16a, Ddx39b, Tubb5, Mdc1, Mrps18b, Ppp1r10, Abcf1, H2-T22, Gm6034, Trim39, Polr1has, Polr1h, H2-M3, Cenpq, Mmut, Cd2ap, Cdc5l, B230354K17Rik, Hsp90ab1, F630040K05Rik,
Zfp318, Mrpl2, Klc4, Cnpy3, Foxp4, Tbc1d5, Rab5a, Sgo1, Mpnd, Chaf1a, Ticam1, Kdm4b, Lonp1, Ndufa11, Vmac, Dus3l, Clpp, Alkbh7, Gtf2f1, ENSMUSG00000109739, Khsrp, Nudt12, Pja2, Vapa, Rab31,
Ankrd12, Ddx11, Tgif1, Myl12a, Gm49909, Spdyaos, Ypel5, Birc6, Fam98a, Cebpz, Ndufaf7, Dhx57, Morn2, Thumpd2, Ppm1b, 1110020A21Rik, Mcfd2, Mettl4, 2700099C18Rik, Crem, Gm6225, Epc1, Mir1893, Gm28529, Thoc1,
Esco1, Rmc1, Npc1, Cabyr, Osbpl1a, Taf4b, Aqp4, Trappc8, Garem1, Mapre2, Slc25a46, ENSMUSG00000092124, Apc, Srp19, Etf1, Hspa9, Sil1, Gm50149, Ndufa2, Ik, Taf7, Diaph1, Gnpda1, Yipf5, Tcerg1,
Tmed7, Eif1a, Srfbp1, Cep120, Gramd2b, Lmnb1, Prrc1, Dctn4, Rps14, Slc26a2, Txnl1, Wdr7, Rnmt, Mims1, Cxxc1, Acaa2, ENSMUSG00000088689, Gm23119, BC031181, Gm50313, Dym, Smad2, Atp5f1a, Haus1, Adnp2,
Slc66a2, Gm50209, Ctdp1, Cndp2, Timm21, 1810055G02Rik, ENSMUSG00000117739, Ndufv1, Coro1b, Rad9a, Gm30082, Pcx, Rce1, Dpp3, Snx32, Kat5, Scyl1, Malat1, Gm37376, Syvn1, Cdca5, Zfpl1, Arl2, Ehd1, Gm14963,
Sf1, ENSMUSG00000079467, Prdx5, Trmt112, Fkbp2, Cox8a, Naa40, Spindoc, ENSMUSG00000099923, Taf6l, Ganab, Eef1g, Rab3il1, Fen1, Tmem258, Ddb1, Tkfc, Vps37c, Prpf19, Ccdc86, Mrpl16, Zfand5, 1110059E24Rik, Abhd17b, Klf9,
Pum3, Cdc37l1, Rcl1, A930007I19Rik, Rnls, Pcgf5, Ppp1r3c, Kif11, Hps1, Gm16244, ENSMUSG00000025194, Slf2, Mrpl43, Twnk, Btrc, ENSMUSG00000114673, Pprc1, Nolc1, Cnnm2, Xpnpep1, 1700054A03Rik, Smndc1, ENSMUSG00000117768, Smc3, Gm50402,
Pdcd4, Ccdc186, Fhip2a, B230217O12Rik, Cacul1, ENSMUSG00000092655, Csf2ra, Rpp38, Meig1, Optn, Arl5b, Nsun6, Commd3, Otud1, Arhgap21, Gm13375, Enkur, Thnsl1, Yme1l1, Mastl, Pnpla7, Mrpl41, Tubb4b, Man1b1, Dpp7,
Sapcd2, Rabl6, 0610009E02Rik, Surf2, Surf1, Surf4, Stkld1, Cacfd1, Gm25541, Gm13421, Tsc1, Odf2, Set, Zdhhc12, Tbc1d13, Spout1, Lrrc8a, ENSMUSG00000100747, Nup188, Dolk, Crat, Ptpa, Ntmt1, BC005624, Usp20,
Ass1, Fubp3, Golga2, Swi5, Lcn2, Ptges2, Dpm2, Hspa5, Mrrf, Rbm18, Rabgap1, Golga1, Ppp6c, Stam2, Wdsub1, Gm13572, Cobll1, ENSMUSG00000086881, Cers6, Ppig, Phospho2, Cfap210, Gorasp2, Gm26558, Metap1d,
Lnpk, ENSMUSG00000087205, ENSMUSG00000086813, Fkbp7, Zfp385b, Dnajc10, Selenoh, Clp1, Serping1, Timm10, Mtch2, Slc39a13, Harbi1, Atg13, Cry2, Hsd17b12, Nat10, Cstf3, Kif18a, Slc12a6, Rpusd2, Rad51, Vps18, Ppip5k1, Pdia3,
Catsper2, Sord, Dtwd1, Fam227b, Trpm7, Sppl2a, Ciao1, Tmem127, Stard7, ENSMUSG00000103957, Tmem87b, Slc20a1, Gm56350, Nop56, Vps16, Pced1a, Adissp, ENSMUSG00000087405, Ap5s1, Tmem230, Pcna, ENSMUSG00000087377, Gm38455, Mcm8, Trmt6,
Crls1, Gm14104, Mkks, Slx4ip, Gm56450, Dstn, Rrbp1, Zfp1001, Entpd6, Tbc1d20, H13, Mcts2, Ttll9, Tm9sf4, Mapre1, Map1lc3a, Trpc4ap, Cpne1, Rbm12, Gm28036, Phf20, Rbl1, Rpn2, Mroh8, Ralgapb,
Mafb, Lpin3, Gm11454, Stk4, Slpi, Zswim1, Ctsa, Neurl2, Slc35h1, Slc9a8, Atp9a, Zfp64, Slc17a9, Ythdf1, Pcmtd2, Mrps28, Snx16, Ythdf3, Armc1, ENSMUSG00000082766, Hps3, Gyg1, Sec62, ENSMUSG00000097786, Phc3,
Pik3ca, Ttc14, Anxa5, 1810062G17Rik, Mir7009, Bbs7, Intu, Larp1b, Pgrmc2, Rab33b, Gm38160, Ufm1, Spart, Rnf13, Siah2, 4930593A02Rik, Lekr1, Ccnl1, Gm37305, ENSMUSG00000103641, Mfsd1, Golim4, Rapgef2, 6430573P05Rik, Tmem144,
Tmem131l, ENSMUSG00000074513, Fbxw7, Sh3d19, Prcc, 1700113A16Rik, Cct3, Tsacc, Glmp, Pmf1, Ubqln4, Lamtor2, Ssr2, Rusc1, Scamp3, Gba1, Krtcap2, Trim46, Zbtb7b, Pbxip1, Ube2q1, 4632404H12Rik, Ltap1, Ubap2l, Gm53012,
Chtop, Tdrkh, ENSMUSG00000097515, Gm42463, Zfp687, ENSMUSG00000085956, Pip5k1a, Gabpb2, Gm16740, Prpf3, Gm26594, Ciart, Bola1, Pde4dip, Atp1a1, Nras, Bcas2, Lrig2, ENSMUSG00000105659, Wdr77, Atp5pb, Gm42890, Rbm15, Ahcyl1, Gstm5,
4933431E20Rik, Tmem167b, Taf13, Stxbp3, Extl2, Slc30a7, Lrrc39, Slc72a1, Tlcd4, Fnbp1l, Usp53, Sec24d, Snora24, ENSMUSG00000104960, Larp7, Zgrf1, Pla2g12a, Rpl34, Gm42997, Papss1, Aimp1, Tbck, Ints12, Gstcd, H2az1,
ENSMUSG00000105676, Trmt10a, Mttp, Adh1, Adh5, Eif4e, Mir1956, Gtf2b, Pkn2, 9530052C20Rik, Gm43646, Selenof, Hs2st1, Odf2l, Dnajb4, Usp33, Acadm, Zranb2, ENSMUSG00000105834, Depdc1a, Rab2a, Plekhf2, Trp53inp1, Pdp1, 1700123M08Rik,
Tmem64, Rmdn1, Ttpa, Pnrc1, Zfp292, C9orf72, ENSMUSG00000084828, Aco1, Tzmp1, Topors, Aptx, Nfx1, Dcaf12, Galt, Vcp, Atosb, ENSMUSG00000096974, Unc13b, Tesk1, Ccdc107, Rmrp, Tln1, Creb3, Zcchc7, Slc25a51,
Shb, Trmo, Alg2, Sec61b, Tex10, Nipsnap3b, Rad23b, Slc31a2, Slc31a1, Fkbp15, Prpf4, Cdc26, Megf9, Tle1, C630043F03Rik, Kdm4c, ENSMUSG00000085482, Klhl9, Gm26566, Caap1, Alg6, Pgm1, Acot11, Cyb5rl, Mrpl37,
Coa7, Orc1, Prpf38a, Cc2d1b, Gm12743, Txndc12, Btf3l4, Faf1, Efcab14, Mknk1, Mast2, Akr1a1, Ccdc163, Mmachc, Tesk2, Tmem125, P3h1, Foxj3, Frg2f1, Cap1, Mfsd2a, ENSMUSG00000086443, Mycbp, Rragc, Gm12905,
Yrdc, 1110065P20Rik, Psmb2, Zscan20, Phc2, Rbbp4, Zbtb8os, Txlna, Khdrbs1, Zcchc17, Snrnp40, Epb41, ENSMUSG00000070717, Taf12, Dnajc8, Fam76a, Tmem222, Nr0b2, Zfp593, Maco1, Srrm1, Hmgcl, Gale, Eloa, ENSMUSG00000059291,
Zbtb40, Mul1, Fbxo42, Gm13074, Dnajc16, Zfp933, Agtrap, Srm, Dffa, Ube4b, H6pd, Vamp3, Camta1, Gm9768, A430005L14Rik, Nadk, Cdk11b, Gm16023, Mib2, Ccnl2, Sdf4, B3galt6, Cyp51, Gtpbp10, Orc5,
6030443J06Rik, Snhg26, Nup42, Slc4a2, Fastk, Tmub1, ENSMUSG00000105858, Nub1, Rheb, Prkag2, 2900005J15Rik, Galnt11, Paxip1, Gm26608, Slc35f6, Mir5625, Tmem214, Khk, Cgref1, Preb, Slc5a6, Atraid, Cad, Mpv17, Zfp513,
Ift172, Rbks, Babam2, Fosl2, Ppp1cb, Gm43312, Gm43852, Fam53a, ENSMUSG00000097271, Nelfa, Mxd4, Grpel1, 2210406O10Rik, Stx18, Cpeb2, Gm43020, Qdpr, Lap3, Med28, Lcorl, ENSMUSG00000105459, Ccdc149, Pgcka1, Rell1, Fam114a1,
Mir574, Wdr19, Lias, Rpl9, Smim14, Gm43552, ENSMUSG00000107195, Nfxl1, Slain2, ENSMUSG00000052154, Scfd2, Exoc1, Aasdh, Srp72, Uba6, Cox18, Albfm1, Gm19619, Rchy1, Thap6, ENSMUSG00000088949, Sdad1, Nup54, Scarb2, Septin11,
Gm43173, Bmp2k, Gm9484, Hnrnpdl, Sec31a, Mrps18c, Helq, Gm43511, Nudt9, Gm43545, Btbd8, Tmem175, Gak, Dgkq, Slc26a1, Gtpbp6, Golga3, ENSMUSG00000086247, Ddx51, Noc4l, Ep400, Gm15559, Lhfpl7, Gm57857, Sppl3,
ENSMUSG00000094377, Rplp0, Srrm4, Plbd2, Mapkapk5, Adam1a, Gm42878, Arpc3, P2rx4, Anapc5, Tmem120b, Vps33a, Vps37b, ENSMUSG00000106261, Snrnp35, ENSMUSG00000104932, Psph, Cct6a, Rabgef1, Sbds, Tyw1, Gtf2ird2, Wbscr25, Abhd11, Gm43372,
Tbl2, Bcl7b, Styxl1, Mdh2, Orai2, Vgf, Trip6, Gm43012, Epo, Gnb2, Mepce, Zcwpw1, Ap4m1, Mcm7, Get4, Chlsn, Zfand2a, Mafk, Snx8, Brat1, Cyth3, Aimp2, ENSMUSG00000079109, Lmtk2, Zfp655,
Cdk8, Rpl21, Gtf3a, Gm42791, 5930430L01Rik, Gm15408, ENSMUSG00000097321, Vps50, Bet1, Pdk4, Slc25a13, Gm20619, Tmem106b, Ing3, Fam3c, Pot1a, Hilpda, Calu, Atp6v1f, Ahcyl2, Klhdc10, Cep41, Lncpint, Chchd3, Slc35b4,
Cnot4, Ubn2, Slc37a3, Ndufb2, Gm16272, Zfp956, Lrrc61, Tra2a, Ccdc126, Cycs, 5430402O13Rik, Cbx3, Znrf2, Pyurf, Lancl2, Smarcad1, Eif2ak3, Thnsl2, St3gal5, Ggcx, Suclg1, Gm44202, Dguok, Paip2b, Dusp11,
4930553P18Rik, 1600020E01Rik, Mxd1, Aplf, E230015B07Rik, Copg1, Rab7, Sec61a1, Gm44430, Gm43999, ENSMUSG00000097693, 1810044D09Rik, Trnt1, Sumf1, Edem1, Setd5, Gt(ROSA)26Sor, Brpf1, Gm43935, Creld1, Tatdn2, Sec13, Marchf8, Gm44957, Hnrnpf,
ENSMUSG00000042087, Gm43863, Zfp9, Bcl2l13, Cdca3, Usp5, Cops7a, ENSMUSG00000065765, Ing4, Gm44597, Nop2, Gapdh, ENSMUSG00000056771, Gm17088, Gpr19, 2810454H06Rik, Hebp1, Atf7ip, Gm44140, Strap, ENSMUSG00000108147, Pyroxd1, Tm7sf3, Med21, Ccdc91,
ENSMUSG00000072660, Tfpt, Prpf31, Leng1, Gm15929, Leng8, D030047H15Rik, Isoc2b, Isoc2a, Clcn4, Mir5620, Zscan22, Zfp446, Nop53, ENSMUSG00000093249, Napa, Sae1, Zc3h4, Arhgap35, Gm44589, Calm3, Six5, Fbxo46, Opa3, Fosb,
Relb, Tomm40, Lncob1, Zfp112, Zfp94, Xrcc1, Rps19, Lipe, 4732471J01Rik, Dmac2, Snrpa, Actmap, Coq8b, Numbl, ENSMUSG00000084974, Pld3, 2310022A10Rik, Zfp59, Dyrk1b, Rps16, ENSMUSG00000077711, Samd4b, Mrps12, Sars2, Sirt2,
Nfkbib, Actn4, Map4k1, Eif3k, Gm26920, Zfp566, Zfp146, Gm5113, 1700020L13Rik, Wdr62, Syne4, ENSMUSG00000109049, Hspb6, Proser3, Mir9769, Rbm42, Pdcd2l, Gm12758, ENSMUSG00000086526, Pepd, Zfp507, E130304I02Rik, Ccne1, Plekhf1, AW146154,
Gm20449, Zfp719, Akt1s1, Tbc1d17, Mir707, Ptov1, Scaf1, Rpl13a, Gys1, Ruvbl2, Bax, Plekha4, Ppp1r15a, Dbp, Kdelr1, Ldha, Prmt3, Herc2, Gm34121, 1810008I18Rik, Selenos, Gm45081, Mef2a, Pgpep1l, Arrdc4,
Aen, Cib1, Gdpgp1, Rccd1, Sec11a, 2900076A07Rik, Zfand6, 2610206C17Rik, Tmem126a, Gm44907, Tmem126b, Ddias, Prcp, Nars2, C230038L03Rik, Uvrag, Gm45185, Rps3, Snord15a, Lipt2, Mrpl48, Rab6a, Arap1, Trim68, Arfip2,
ENSMUSG00000089847, Gm45799, Dnhd1, Rrp8, Ilk, Tpp1, Mrpl17, Ppfibp2, Rpl27a, Akip1, Ipo7, Mical2, Copb1, 1110004F10Rik, ENSMUSG00000087621, Nucb2, Coq7, Lyrm1, Dcun1d3, Polr3e, ENSMUSG00000053081, Usp31, Gga2, Rbbp6, ENSMUSG00000108452,
Aqp8, Katnip, Gtf3c1, Xpo6, Spns1, Maz, Sephs2, Zfp747, Zfp747l1, Zfp764, Stx4a, Kat8, Zfp696, Sec23ip, Gm44672, Tacc2, Oat, Zranb1, Uros, Bccip, 9430038I01Rik, Lrrc27, Stk32c, Gm45328, Zfp511,
Tubgcp2, Or13s1-ps1, Bet1l, Ric8a, Gm45785, Rnh1, Phrf1, Rplp2, Chid1, Mrpl23, Kcnq1ot1, Mir3105, Ppfia1, Fadd, Insr, Pex11g, Mcoln1, Xab2, Pet100, Stxbp2, Slc10a2, Rab20, ENSMUSG00000096957, Cul4a, Pcid2,
Adprhl1, Fbxo25, Agpat5, Gpat4, ENSMUSG00000103925, Nsd3, Plpp5, Rab11fip1, Saraf, Ppp1r3b, Gm45469, Mfhas1, Trmt9b, Vps37a, Cnot7, Pcm1, Cyp4v3, Ufsp2, Cfap96, Clcn3, ENSMUSG00000045746, Nek1, Tmem192, Gm45242, Tma16,
Sh2d4a, Atp6v1b2, Slc18a1, Zfp868, Gatad2a, Armc6, Sugp2, Cope, Ddx49, Kxd1, Lsm4, Mpv17l2, Rpl18a, Use1, Ocel1, Mrpl34, Bst2, Colgalt1, Ap1m1, Calr3, 1700030K09Rik, Slc35e1, ENSMUSG00000097000, Large1, Hmox1,
Nr3c2, Prmt9, Anapc10, Abce1, Usp38, Noazfp, Zswim4, D8Ertd738e, Calr, ENSMUSG00000087685, ENSMUSG00000003812, Hook2, Ces1e, Nup93, Nlrc5, ENSMUSG00000097194, Psme3ip1, Rspry1, Ciapin1, Coq9, Cnot1, 4930513N10Rik, Slc38a7, Got2, Pdp2,
Matcap1, ENSMUSG00000110611, Atp6v0d1, ENSMUSG00000104168, Pard6a, Acd, Nfatc3, Esrp2, 1810019D21Rik, Wwp2, Ist1, Ap1g1, Vac14, Aars1, Glg1, Cfdp1, Cmc2, Cenpn, Mphosph6, ENSMUSG00000074065, Dnaaf1, Hsdl1, Taf1c, Gins2, ENSMUSG00000097773,
Clmb, Mthfsd, Gm45833, Zfpm1, Zc3h18, Tcf25, Afg3l1, Nup133, Gm45890, Arv1, Ttc13, Fsaf1, Gnpat, Irf2bp2, ENSMUSG00000110498, Tomm20, Kbtbd3, Aasdhppt, Msantd4, Birc2, Cep57, Mre11a, Ankrd49, Cep295, Zfp317,
S1pr2, Mrpl4, Fdx2, Gm49373, Raver1, ENSMUSG00000086016, ENSMUSG00000111497, Qtrt1, Gm16853, Yipf2, Timm29, Prkcsh, Odad3, Ecsit, Anln, Herpud2, Gm29642, Septin7, Dcps, Rpusd4, Sir2l1, Tbrg1, Sc5d, Gm36435, Oaf,
Usp2, Rnf26, Gm26737, Gm49380, Hinfp, C2cd2l, Dpagt1, H2ax, ENSMUSG00000105072, Gm48853, Vps11, Hyou1, ENSMUSG00000111088, Slc37a4, Gm26306, Rps25, Trappc4, Treh, BC049987, Arcn1, Pafah1b2, Sik3, Apoa5, Rexo2, Usp28,
Dlat, Poglut3, Npat, Atm, Acat1, Cul5, Gm16124, Idh3a, Skic8, Psma4, AY074887, Etfa, Scaper, Gm7435, Hmg20a, Peak1, Commd4, Nptn, Adpgk, Arih1, Hexa, Myo9a, Senp8, Glce, Mir5133,
ENSMUSG00000094201, Smad3, Smad6, Rpl4, Zwilch, Map2k1, Ppib, Herc1, Ice2, Mindy2, Gm10642, Adam10, Atosa, Elovl5, Fbxo9, Cilk1, Cdc50a, 4930429F24Rik, Irak1bp1, Ttk, Rwdd2a, Pgm3, Cep162, Snhg5, 9330159M07Rik,
Gm26611, Tmed3, Morf4l1, Plscr1, U2surp, Gm28424, Rnf7, Nmnat3, Copb2, ENSMUSG00000051074, Stag1, Srprb, ENSMUSG00000085168, Nphp3, Gm33054, Dnajc13, Gm37563, Glyctk, Dusp7, Acy1, Rbm15b, Mapkapk3, Hyal1, Ifrd2, Gm16343,
Ip6k1, 4930535L15Rik, Gmppb, Nme6, ENSMUSG00000070282, Cdc25a, Map4, Als2cl, Mlh1, Epm2aip1, Pdcd6ip, Glb1, Tmppe, Gpd1l, Azi2, Cmc1, Gm17399, Golga4, Oxsr1, Gorasp1, Ttc21a, Ss18l2, Gm26797, Exosc7, Zdhhc3,
Sacm1l, Ccdc22, Gm36995, Atp6ap2, 5730405O15Rik, Ddx3x, Fundc1, Kdm6a, Gm14549, Cul4b, Firre, Idh3g, Ssr4, Fam50a, Gk, Taf1, Magt1, Gla, Hnrnph2, Tceal8, Tceal1, Fam120c, A230072E10Rik, Txlng, Piga,
Ube2w, Gm38342, Eloc, D030040B21Rik, Ly96, ENSMUSG00000102766, Phf3, Unc50, Coa5, Lipt1, Mrpl30, Mitd1, Il1r1, AI597479, Tgfbrap1, Stk17b, Satb2, 1700066M21Rik, 4930558J18Rik, Clk1, Ndufb3, Hycc2, Als2, Nop58, Gm37121,
Rpe, Fn1, Apol7d, ENSMUSG00000093843, Zfand2b, Ankzf1, Atg9a, Acsl3, Utp14b, Itm2c, Gigyf2, Scly, Per2, Capn10, Dtymk, Zcchc2, Gm7160, Phlpp1, Gm20753, Nifk, Acmsd, Rab3gap1, Srgap2, Fam72a, Ppp1r15b,
Gm26616, Etnk2, Gm1627, Gm38140, Zfp281, Platr23, Rgs2, Tpr, Odr4, Edem3, 2810414N06Rik, Dhx9, Abl2, Cacybp, 4933417C20Rik, Rc3h1, Mettl13, Slc19a2, Sft2d2, Mpc2, Dcaf6, Dusp12, Gm26620, Mpz, Sdhc,
Usf1, Pigm, Fh1, Ahctf1, Degs1, Angel2, Atf3, Nek2, Gm38037, Gm37650, Mir29c, Fbxo30, ENSMUSG00000097007, Adat2, Pex3, Cited2, Nhsl1, Arfgef3, Gm32926, Perp, Ifngr1, Map7, Bclaf1, ENSMUSG00000069713, Rps12,
Gm23130, ENSMUSG00000111055, Gm31992, Gtf3c6, ENSMUSG00000065870, Snord3a, Amd1, Cdk19, Ddo, Fig4, Ak9, Afg1l, Bend3, ENSMUSG00000111377, Prep, Anapc16, Ascc1, Psap, Tysnd1, Vps26a, Ddx50, Slc25a16, Reep3, Jmjd1c, Rhobtb1,
ENSMUSG00000052426, 1700113B09Rik, C730027H18Rik, ENSMUSG00000112789, Gstt2, Mif, Pofut2, Gm10941, Slx9, Pttg1ip, Cstb, Cdc34, Stk11, Atp5f1d, Mbd3, Tcf3, Klf16, Mknk2, Oaz1, Cactin, Hmg20b, Pwp1, Hsp90b1, Ttc41, ENSMUSG00000092686,
Utp20, Gas2l3, Scyl2, 1500026H17Rik, Bltp3b, Nedd1, Mir1931, Ube2n, Btg1, Ccdc59, Mettl25, Acss3, Csrp2, Thap2, Yeats4, Gm48772, Mdm2, Cand1, Helb, Tbk1, Slc16a7, Mars1, Atp5f1b, ENSMUSG00000111947, Cnpy2,
Coq10a, Esyt1, Gm29585, Cdk2, Drg1, Castor1, Mtmr3, Znrf3, ENSMUSG00000077524, Ppp3r1, Sertad2, Lgalsl, Rel, Mir6372, Ppp4r3b, ENSMUSG00000086725, Psme4, Asb3, Erlec1, Pank3, Clint1, Irgm1, Vdac1, Hspa4, Shroom1,
Gm74490, ENSMUSG00000082380, Slc22a4, Rapgef6, Tnip1, Atox1, Faxdc2, Cnot8, Mrpl55, 2610507I01Rik, 2310033P09Rik, ENSMUSG00000072898, Alkbh5, Dhrs7b, Map2k3, Map2k3os, Usp22, B9d1, ENSMUSG00000060808, Ubb, ENSMUSG00000087120, Elac2, Adprm, Sco1, Rpl26,
Rnf227, Trp53, Ctdnep1, Elp5, ENSMUSG00000105100, Bacc1, Gm21988, Spag7, C1qbp, Dhx33, Tsr1, Dph1, Abhd15, Myo18a, Poldip2, Vma12, Lgals9, Nf1, ENSMUSG00000084969, Lig3, Gm11423, Pex12, Bcas3, Ska2, Prr11,
Scpep1, Spag9, Rsad1, Kat7, Gm11520, Sp2, Cdc6, Odad4, Plekhh3, Hdac5, Mir8101, Grn, Ccdc43, Map3k14, ENSMUSG00000078635, Plekhm1, Taco1, ENSMUSG00000085255, Ftsj3, Psmc5, Snord104, Gm22711, ENSMUSG00000105884, Cep95, Ddx5,
Gm11714, Psmd12, Map2k6, Dnai2, Nat9, Slc38a12, H3f3b, Trim65, Sgsh, Slc26a11, Chmp6, 0610009L18Rik, Actg1, Hgs, Arl16, Mcrip1, Alyref, Anapc11, Fasn, Ogfod3, Hexd, Fn3k, Asxl2, 1110002L01Rik, Efr3b,
Atad2b, Ldah, Gm48076, Ttc32, Ddx1, Gm48558, Odc1, Gm22748, Ywhaq, Gm4419, Kidins220, ENSMUSG00000113774, Rsad2, Gm31508, Sypl1, Etv1, Arl4a, Ifrd1, Gm7008, Mir1938, Ralgapa1, ENSMUSG00000046747, ENSMUSG00000092949, Mipol1, Prps1l3,
Foxa1, Pnn, Rps29, ENSMUSG00000099021, ENSMUSG00000105788, ENSMUSG00000106279, Arid4a, 3110056K07Rik, Wdr89, Plekhg3, Mir5135, Gphn, Gm48226, ENSMUSG00000097729, Actn1, Srsf5, ENSMUSG00000112880, Med6, Acot4, ENSMUSG00000113475, Acot6, Mlh3, Nek9, Flvcr2, Ttll5,
Erg28, Adck1, Gm5655, Foxn3, Gm10433, Gm48296, Rps6ka5, Ppp4r3a, D130020L05Rik, Lyset, Moap1, Ifi27, Glrx5, ENSMUSG00000113722, Papola, Slc25a47, Gm47187, Rcor1, Zfyve21, Xrcc3, Siva1, Crip2, Ncapg2, D430020J02Rik, Klf6,
Idi1, Gm48574, Gtpbp4, AW209491, Cdk13, Zscan26, H2ac15, H2bc15, ENSMUSG00000105580, H2bc6, ENSMUSG00000080741, H4c3, H3c3, H2ac5-ps, ENSMUSG00000106595, Fam50b, Fars2, Lyrm4, Gcnt2, ENSMUSG00000114662, Hivep1, Card19, Secisbp2, ENSMUSG00000113399, Caml,
ENSMUSG00000113257, Cdc14b, 1810034E14Rik, Prxl2c, ENSMUSG00000110393, Zfp712, ENSMUSG00000114516, Zfp457, Zfp729a, ENSMUSG00000114923, Zfp273, Sdha, Ccdc127, ENSMUSG00000089827, Atg10, Ap3b1, Gm9776, Hmgcr, Tnpo1, Bdp1, Cdk7, Mast4, Zswim6, Nnt, ENSMUSG00000116207,
Hmgcs1, Pdhb, Oxsm, Gm48312, Thrb, Ppif, Slmap, Dennd6a, Actr8, Sfmbt1, Glt8d1, Spcs1, Uqcc5, Bap1, Phf7, Ncoa4, Ercc6, Wapl, ENSMUSG00000115007, Prxl2a, Gnpnat1, Cdkn3, Atg14, Mettl17, Gm49256,
Chd8, Gm43766, Oxa1l, Ngdn, Irf9, Ipo4, Zdhhc20, Cdadc1, Sacs, Ctsb, Neil2, Gata4, Elp3, Esco2, Clu, Ppp2r2a, Kctd9, Cdca2, Chmp7, Nudt18, Xpo7, Gtf2f2, Gpalpp1, Nufip1, Dgkh,
Tdrd3, Fbxl3, Mycbp2, Mir17hg, Lifr, Prlr, 1810049J17Rik, Zfp622, Gm49091, Gm34529, Zfp706, Gm26766, Azin1, Emc2, Gm10373, ENSMUSG00000115200, Zhx2, Tyw2, ENSMUSG00000098308, Chrac1, ENSMUSG00000099958, Ptp4a3, Ly6d, Zc3h3, Eef1d,
Zfp623, ENSMUSG00000115332, Mroh1, Myh9, Eif3d, Ift27, Gm49694, ENSMUSG00000115854, Gga1, Gcat, Maff, Sun2, Rpl3, ENSMUSG00000105167, Adsl, Gm17597, Xrcc6, Desi1, Snu13, Ndufa6, ENSMUSG00000098867, ENSMUSG00000118516, Cyp2d26, ENSMUSG00000075511, Pnpla3,
Mir6392, Tbc1d22a, Creld2, Alg12, Pim3, Plxnb2, Arsa, Cpne8, Slc38a2, Troap, Gm34284, Tmbim6, Lima1, Gm49494, Dip2b, Slc11a2, Gm5475, Spryd3, Sp1, Prr13, Calcoco1, Cbx5, ENSMUSG00000005983, Ift38, ENSMUSG00000103481,
Ubald1, Mettl22, Gspt1, Mir1945, Ntan1, ENSMUSG00000099314, Marf1, Mir484, Cep20, Mapk1, Crkl, Med15, Klhl22, Slc25a1, Ranbp1, Trmt2a, Thpo, Map3k13, 1300002E11Rik, Dnajb11, Tbccd1, Gm46560, Senp5, Tfrc, Iqcg,
Rpl35a, Itgb5, Wdr5b, Gm9968, Rmp64, Gtpbp8, Gm15638, Cblb, ENSMUSG00000102101, Cmss1, Cpox, Cldnd1, Riox2, Arl13b, Btg3, Atp5pf, Hemk2, Son, Gart, Cryzl1, ENSMUSG00000116846, Cldn14, Psmg1, ENSMUSG00000117289, Synj2,
Sft2d1, 4930506C21Rik, Gm49987, Plg, Zfp160, Zfp51, Gm49691, Zfp53, Zfp948, Zfp983, ENSMUSG00000117070, Gm7072, Zfp213, Atp6v0c, Rnps1, D330041H03Rik, Pkd1, Tbl3, Rps2, Snora64, Snora78, ENSMUSG00000090101, Hagh, Fahd1, Tsr3,
Gnptg, Rab40c, Bnip1, Smim29, ENSMUSG00000116884, Zfp523, ENSMUSG00000117171, Rpl10a, Gm49889, ENSMUSG00000117050, BC004004, Gm26885, Cmtr1, Wdr4, Gm50103, Ndufv3, Ring1, Mir219a-1, Gm26940, Mir219c, Hsd17b8, Dxo, Whr1, Cfb, Lsm2
